Organism: Homo sapiens
Source: miEAA, miRTarBase mature

microRNAs (23):
- hsa-miR-3135b
- hsa-miR-124-3p
- hsa-miR-122-5p
- hsa-miR-5582-5p
- hsa-miR-10b-5p
- hsa-miR-605-3p
- hsa-miR-10a-5p
- hsa-miR-6773-3p
- hsa-miR-218-5p
- hsa-miR-6770-5p
- hsa-miR-6879-3p
- hsa-miR-3620-3p
- hsa-miR-143-5p
- hsa-miR-500b-3p
- hsa-miR-92a-3p
- hsa-miR-3652
- hsa-miR-4493
- hsa-miR-339-5p
- hsa-miR-6126
- hsa-miR-296-3p
- hsa-miR-4430
- hsa-miR-504-3p
- hsa-miR-455-3p

microRNA set: HLA-E
